GO term: protein localization to cell cortex of cell tip
Species: Candida parapsilosis CDC317
Database: Gene Ontology annotations
Description: A process in which a protein is transported to, or maintained in, the cell cortex of the cell tip.
Identifier: GO:1990896
Parent terms: is a protein localization to cell cortex; is a protein localization to cell tip
Aspect: biological process
Evidence codes: IEA electronic annotation

Genes annotated directly (2):
- MYO2 (myosin 2): acts upstream of or within, IEA
- YPT31 (Rab family GTPase): acts upstream of or within, IEA
